Organism: Mus musculus
Source: miEAA, GO Annotations indirect mature

microRNAs (27):
mmu-miR-329-3p, mmu-miR-466f-3p, mmu-miR-466m-3p, mmu-miR-466c-3p, mmu-miR-15a-5p, mmu-miR-467g, mmu-miR-362-5p, mmu-miR-466p-3p, mmu-miR-34b-5p, mmu-miR-669f-3p, mmu-miR-149-5p, mmu-miR-362-3p, mmu-miR-3089-5p, mmu-miR-466b-3p, mmu-miR-1b-5p, mmu-miR-466a-3p, mmu-miR-7b-5p, mmu-miR-34c-5p, mmu-miR-466e-3p, mmu-miR-34a-5p, mmu-miR-665-3p, mmu-miR-466o-3p, mmu-miR-466d-3p, mmu-miR-669m-3p, mmu-miR-466n-3p,
mmu-miR-466i-3p, mmu-miR-297b-3p

microRNA set: fucosyltransferase activity (GO:0008417)
